ZNF165 (zinc finger protein 165)
Homo sapiens, ChEA3 tissue library, pancreas

Content: genes co-expressed with the factor in samples of this tissue

Co-expressed genes (300):
EIF2AK3, GARIN4, PIGA, GNMT, UFM1, PLLP, SEL1L, SRPRB, PGM3, PM20D1, IFRD1, IBTK, H4C16, LARP1B, SLC1A4, PAIP2B, GP2, PNPLA8, CRELD2, AMYP1, ZNF410, DNAJB9, B3GALNT2, DNAJC3, RP11-192I24.1,
FAM166AP10, SDE2, FASTKD2, LIN7C, FAM47B, SPCS3, AZIN1, FICD, SLC71A1, SSR3, PELO, ZBTB43, EXOC8, ZNF329, SRP54, ARFGAP3, TTI2, PRKACG, TMED2, ZNF331, TBC1D23, GCC1, CEBPG, BHLHA15, CYP3A4,
RP11-732A19.1, OR4C48P, LNX2, SARS1, MYLIP, SMU1, ZDBF2, PPP1R15B, HSPA13, SLC25A25, GNL3, RANBP6, RP11-15B24.3, CNGA2, MSANTD4, TIPARP, ZBTB10, SERPINI2, LEMD3, ZSCAN12P1, RAB33B, EAF1, FAM166AP2, ABHD5, REXO1L3P,
WTAP, SPTY2D1, SAR1A, UBE3A, CSRNP1, GZF1, REXO1L8P, XPNPEP1, MIB1, JMY, LILRP2, STX12, POLR2M, SPATA31A5, HDGFL1, TBC1D12, PSMD6, RLIM, COG3, ZNF24, BAG5, MAGT1, LONRF3, TOR3A, SOX14,
MACO1, PPP4R2, HAPSTR1, ABCB10P4, MCM9, TMEM39A, USP38, AF003529.2, RP11-597A11.3, BMP15, NUP58, OR13C7, GPBP1, KLHL11, PEX13, ASNSD1, PRMT9, CELA2A, AMY2B, ZNF304, CSHL1, ZNF468, SERP1, RP11-93K22.7, DYRK1A,
DEFB118, TIFA, THAP9, IPPK, ATF3, TOR1AIP1, ZNF622, PNLIPRP1, SGMS2, H3-3B, MAPK6, RP11-766F14.2, CADPS2, ZNF460, NECAP1, GALK2, NAA30, COQ10B, CCDC182, IGKV1-35, FAN1, SUCO, MAGEA13P, PDK4, AZGP1,
CTRC, C9orf72, DNAJB14, ACTL7A, INTS10, TFIP11, YIPF5, ARMCX5, MIS12, SENP3-EIF4A1, CELA2B, CEBPZ, CYP51A1, TYW2, MCPH1, KLHL15, AMY2A, PCDHAC1, SLC9D1, RTCB, ZRANB1, ZNF451, RGS22, SEC22C, BCLAF1,
PRB1, RP11-313I2.10, GOLGA2P8, FBXO33, RGPD8, MANF, MOAP1, DNAJB11, AADAC, PALS2, TVP23B, RAB3GAP1, TULP4, FBXL5, CCNC, CDX4, ZNF229, ATG4A, ZZZ3, ODR4, CCNT1, DNAL1, COPB1, EIF4B, GFPT1,
RETREG1, GABARAPL1, SAMD13, LA16C-60G3.7, RABGGTB, ZSCAN12, VPS26C, DHX15, RIMS1, ENTPD7, ADCY9, IFT70A, CDC5L, RAB21, GNAI3, IFT57, OR4C5, RIMBP3C, CDR2, USP16, HLCS, KRTAP9-2, SLC30A9, ARHGAP12, ZNF639,
KLK1, AMY1B, ECPAS, OR4D1, MYNN, OR2Y1, CEP85L, CRY1, ARGFXP1, TOMM70, SEC23B, MATR3, SLC19A2, HSPA9, TMED7, POLR2B, E2F6, FAM169A, BZW1, RP11-20B24.3, DNAH7, ARHGAP5, AC114783.1, ZBTB6, ERN1,
H1-2, ELP2, ADAM30, NEK4, EIF4A2, GLS2, EPB41L4B, FEM1C, EOGT, HFM1, CHMP1B, ATP6V1H, OR2M3, THUMPD3, PITHD1, ZNF263, ATF6, ZNF570, HOMER1, MAP3K4, MCFD2, S1PR3, EFL1, GTF2B, RP5-947P14.2,
VPREB1, SLC33A1, DMXL1, DHX40, TMEM38B, ZNF555, PNLIP, TARS1, TDH, FBXO3, RANBP2, KRTAP8-1, AP1AR, ARFGEF2, TMEM167B, CAND1, SLC67A2, RFK, ACOX1, AC018717.2, NRSN1, SLC25A46, CTRL, REXO1L6P, ZNF627
